# PMC6369536-LSA-2018-00228 TableS4.xlsx-Summary aKG Effect DEG Lists-143B RMA Process 1365 DEGs Included Exclusively In Down Rho 0 Rho aKG Null Effect

Organism: Homo sapiens
Source: Enrichr library Rummagene signatures
Set type: gene sets mined from supplementary tables of open-access papers
Resource: https://rummagene.com/

Labelled down (1202):
A2M, AASDH, ABAT, ABCA5, ABCB4, ABCD4, ABHD12B, ABHD18, ABHD4, ABR, ABTB1, ACACB, ACO1, ACOT4, ACSF2, ACVR2B, ADAM21, ADAMTS9, ADAMTSL3, ADD3, ADGRG6, ADPRH, ADRB1, AFF1, AFG1L,
AGO3, AGO4, AGPAT4, AGR2, AGTPBP1, AGTRAP, AHCYL1, AHRR, AIG1, AK3, AK4, AK4P3, AKAP5, AKTIP, ALDH1A2, ALDH6A1, ALPK1, AMN, AMN1, AMPD2, AMPD3, AMT, ANG, ANKEF1, ANKH,
ANKRD22, ANKRD44, ANKRD6, ANXA9, AP1AR, AP1G2, AP4B1, AP4S1, APBA2, APH1B, APOL1, APOL2, APOL6, APPBP2, ARFGEF2, ARFGEF3, ARG2, ARHGAP44, ARHGAP5, ARHGAP6, ARID4A, ARIH1, ARL10, ARL3, ARRB1,
ARSK, ARVCF, ARX, AS3MT, ASAH2, ASB14, ASTN1, ATG14, ATG16L2, ATL1, ATM, ATOSA, ATP13A4, ATP2A3, ATP5PB, ATP6V1D, ATP8A1, ATRX, ATXN3, AVIL, AZI2, B3GNT5, B3GNT7, B4GALNT3, B4GALT1,
B4GALT4, B4GALT6, BAALC, BACE2, BACH2, BAZ1A, BBC3, BBOF1, BBS1, BBS12, BBS2, BBS7, BBS9, BCAS2, BCL2A1, BCL2L13, BCL3, BDH2, BDKRB2, BEX1, BEX2, BFSP1, BIRC3, BLOC1S6, BLTP1,
BMF, BMP8A, BMP8B, BRAF, BRD10, BRD3OS, BRMS1L, BRWD3, BTBD18, BTN2A1, BTN2A2, BTN2A3P, C1RL, C2CD4A, C2CD4B, CA8, CAAP1, CACNA2D2, CADM1, CALCOCO1, CALCRL, CAMK1, CAMK2D, CAMKK1, CAPN12,
CAPN3, CAPZA1, CARD6, CARF, CAST, CASTOR2, CASTOR3P, CATSPERE, CCDC125, CCDC14, CCDC146, CCDC184, CCDC191, CCDC50, CCDC90B, CCDC92, CCL2, CCL20, CCNDBP1, CCNG2, CCNYL1, CCNYL2, CCNYL3, CD69, CD8A,
CDC14A, CDC50A, CDS2, CECR2, CELF4, CELF5, CELSR2, CEP126, CEPT1, CERK, CFAP43, CFAP52, CFAP58, CFI, CFLAR, CGGBP1, CHFR, CHKB, CHN2, CHRD, CHST9, CHURC1, CIPC, CITED2, CLCC1,
CLDN23, CLIC6, CLTA, CMTM1, CNR1, CNTNAP3, CNTNAP3B, CNTNAP3C, COBL, COCH, COL13A1, COL2A1, COL4A6, COL8A2, COL9A3, COQ2, CORO2A, CORO2B, CPD, CPS1, CR2, CRACD, CRBN, CRELD1, CRISPLD1,
CRKL, CRYZL1, CSDE1, CSF1, CSF2RA, CSF3, CSRNP3, CTHRC1, CTSK, CTTNBP2NL, CXADR, CXCL1, CXCL2, CXCL3, CXXC4, CYFIP2, CYGB, CYLD, CYP26B1, CYP2J2, CYP4V2, DACH1, DAPK2, DBNDD1, DCAF10,
DCAF5, DCHS1, DDB2, DDHD1, DDR1, DDX10, DDX19B, DDX20, DDX56, DDX60, DELE1, DENND11, DENND2A, DENND2C, DENND2D, DENND4C, DEPDC5, DEPP1, DGKQ, DGLUCY, DHRS7, DICER1, DIPK1A, DLL1, DMAC2L,
DNAAF11, DNAAF9, DNAH11, DNAH5, DNAH7, DNAJC12, DNAJC18, DNAJC28, DNAJC6, DNTTIP1, DOCK8, DOK6, DRAM2, DRC11, DRC4, DSC2, DSG2, DTNA, DTWD1, DTX3, DTX3L, DTX4, DUOX1, DUSP18, DYM,
DYNC2I1, DZIP1, EBF4, ECHDC2, EDEM1, EDIL3, EEIG2, EFNA5, EFNB3, EIF2S1, EIF4E, EIF4EBP2, EIF5A2, ELAPOR2, ELF2, ELL2, ELMOD2, EML5, ENPEP, ENPP4, ENPP5, ENTPD3, ENTPD5, ENTREP2, ENY2,
EPB41L4A, EPB41L4B, EPCAM, EPS8L1, EPS8L2, ERC2, ERCC1, ERMP1, ERO1A, ESAM, ESR2, ETV1, EVC2, EXD2, EXPH5, F2R, FADS2, FAHD2A, FAHD2B, FAM117B, FAM120B, FAM124A, FAM13A, FAM149A, FAM161A,
FAM162B, FAM177A1, FAM209A, FAM209B, FAM219A, FAM219B, FAM241B, FAT4, FBXL2, FBXL20, FBXO10, FBXO34, FBXO9, FER, FERMT2, FEV, FEZ2, FGF11, FGF12, FGF19, FGF2, FHIP1A, FILIP1, FIP1L1, FKBP7,
FLCN, FLT4, FNDC5, FOCAD, FOXL2, FOXN3, FOXRED2, FRA10AC1, FREM2, FRMD4B, FXR1, FYCO1, GAB1, GABBR1, GAD1, GAL3ST4, GALNT16, GATB, GCA, GCH1, GCNT2, GCNT4, GDAP2, GDPD3, GEMIN2,
GHDC, GLDC, GLDN, GLIPR2, GLRX, GLTP, GNAI3, GNAT2, GNB5, GNG2, GNG4, GOLGB1, GPHN, GPM6A, GPR155, GPR19, GPRIN3, GPSM2, GPX2, GRAMD2A, GRAMD2B, GRAMD4, GREB1, GRIA4, GSDME,
GSE1, GSTM1, GSTM2, GSTM3, GSTM4, GSTM5, GTF2H5, GTF2IRD2, GTF2IRD2B, GTPBP2, H2AC25, HACD4, HCLS1, HDAC9, HDX, HECTD1, HECW1, HERC6, HES1, HGF, HID1, HIF1A, HIP1, HIPK1, HLA-DQB1,
HLA-DQB2, HMGCS2, HOMEZ, HOXB8, HOXB9, HOXD1, HPGD, HS6ST3, HSD17B11, HSPA1B, HSPBAP1, ICA1, ICOSLG, IDNK, IFI27, IFI27L1, IFI27L2, IFIH1, IFITM1, IFITM3, IFT27, IFT80, IGDCC4, IGF1R, IGFBPL1,
IGSF10, IGSF3, IL13RA2, IL17RB, IL17RD, IL18R1, IL31RA, IMPG1, INPP1, INTU, IP6K2, IQCH, IRF9, IRX4, ISYNA1, ITGA11, ITGAX, ITGB5, ITPR2, JADE1, JAK2, JAKMIP1, JAKMIP2, JUND, JUP,
KANSL1L, KCNA2, KCNAB1, KCNB1, KCND3, KCNJ8, KCNK10, KCNMA1, KCNT2, KCTD20, KCTD21, KCTD7, KDM4C, KDM5C, KHNYN, KIAA0930, KIAA1217, KIAA1958, KIF1C, KIF21B, KIF27, KIF5C, KLC1, KLF2, KLHDC1,
KLHL22, KLHL28, KLHL5, KLHL7, L2HGDH, L3MBTL1, LACC1, LAMA3, LAMA5, LAMP3, LAMTOR5, LANCL3, LARGE1, LARP1B, LEKR1, LEPR, LGALS3, LHFPL4, LIMA1, LIN7A, LMLN, LMO4, LOX, LOXL4, LPAR2,
LPAR4, LPIN1, LRBA, LRCH3, LRIG2, LRP10, LRRC28, LRRC37A, LRRC37A2, LRRC37A3, LRRC37B, LRRC75B, LRRN1, LRTM1, LSS, LTB4R, LTBP4, LXN, LZTFL1, MACROH2A2, MAGI1, MAL, MAML2, MAN1A2, MAN2A1,
MAN2A2, MANBA, MANEA, MAOB, MAP2, MAP2K4, MAP3K3, MAP3K8, MAP3K9, MAP4K4, MAP4K5, MAP6, MAPK11, MAPK12, MARVELD2, MATCAP2, MAX, MBD5, MCOLN3, MCTP1, MDH1B, MED6, MEDAG, MEF2C, MEGF6,
MEIG1, MERTK, METAP1D, METTL14, METTL6, MFSD6, MGAT4A, MGST2, MICAL1, MINDY2, MINK1, MIPOL1, MLKL, MLXIP, MMAA, MMAB, MMP9, MNDA, MOAP1, MOB3B, MOCOS, MOV10, MOXD1, MPZL2, MPZL3,
MR1, MREG, MRPL42, MSRB2, MST1, MST1L, MT-CO3, MTHFD2L, MTUS1, MXD4, MYL12A, MYL12B, MYO1D, MYO5B, MYO6, N4BP2L1, NACAD, NAIP, NARF, NATD1, NCOA6, NDNF, NDRG4, NEFM, NEGR1,
NEK11, NEK9, NFATC4, NFE2L3, NFIB, NFKBIA, NFKBIZ, NIN, NINL, NIPA1, NIPSNAP3A, NIPSNAP3B, NKX2-1, NMRK1, NOL3, NPAS2, NPC1, NPNT, NPR2, NPY1R, NPY5R, NR2E1, NR4A2, NR5A2, NRAS,
NRG2, NSUN6, NT5DC1, NTN1, NTNG1, NUBPL, NUDT3, NUDT6, NUP210, NUP62CL, NUTF2, NXPE3, OCLN, ODF2L, OGFRL1, OPTN, OR2L13, ORAI3, ORC4, OSBPL10, OSBPL2, OSCP1, OTUB2, OTUD4, OVGP1,
P4HA1, PAK2, PAN2, PAOX, PAPLN, PAPOLA, PAQR3, PAQR8, PARM1, PARP14, PARP9, PARVG, PASD1, PATJ, PCDH10, PCED1A, PCGF3, PCSK5, PDE11A, PDE3A, PDE4DIP, PDE5A, PDE9A, PDGFRA, PFKFB2,
PFKFB4, PGF, PGGHG, PGPEP1, PHACTR2, PHF10, PHF11, PHGDH, PIGG, PIGL, PIGZ, PIK3C3, PIK3CG, PIK3IP1, PIP5K1B, PKP2, PLA2G4C, PLAAT3, PLCG1, PLCG2, PLCL1, PLCXD2, PLD1, PLEK2, PLEKHA7,
PLEKHG1, PLEKHH1, PLEKHH2, PLLP, PMAIP1, PNMA1, PNPLA6, PPA2, PPARA, PPARGC1A, PPM1A, PPM1K, PPM1L, PPP2R3C, PPP2R5C, PPP2R5E, PPP3CA, PRCD, PRDM5, PRKAA2, PRKACB, PRKCH, PRKD1, PRKG1, PRMT2,
PROM1, PROS1, PROX1, PROX2, PRR14L, PRR18, PRXL2A, PSEN1, PSIP1, PSMA5, PTGFRN, PTGR3, PTK6, PTPRN2, PTPRO, PYGL, PYHIN1, PYROXD2, QPCT, QTMAN, RAB11FIP4, RAB15, RAB27A, RAB3C, RAB3IP,
RAB4A, RAB6B, RAD51B, RAI14, RALGAPA1, RALGAPA2, RAMP2, RAP1A, RAP1GDS1, RASA2, RASD1, RASGRF2, RASSF2, RBFOX2, RBMS3, RBP4, RBP7, RDH11, REG4, REPS2, RET, RETREG1, RFLNB, RFPL1, RFPL2,
RFPL3, RFPL4A, RFPL4AL1, RGL1, RGL2, RGL3, RGP1, RGS12, RGS3, RGS9, RHBDD1, RHOF, RIGI, RIMKLA, RNASE4, RNF112, RNF128, RNF141, RNF144A, RNF150, RNF180, RNF207, RNF212B, RNF213, RNF217,
RNF32, RNF38, RNFT2, RNPC3, ROBO2, ROR2, RPH3AL, RPL28, RPP30, RPS15A, RPS29, RPS6KA2, RRAGA, RSBN1, RSPH9, RTN1, RUBCN, RUFY2, RWDD2A, SACK1B, SALL4, SAMD12, SAMD13, SAMD3, SARM1,
SBF1, SCARB2, SCARF1, SCFD1, SCN3B, SCUBE1, SEC31B, SEC61B, SEL1L, SEMA4D, SEMA6A, SENP2, SEPTIN8, SERPINA10, SERPINA3, SERPIND1, SERPINI1, SETD7, SFI1, SFXN3, SGCB, SGPP1, SH3BP2, SH3GL2, SH3GLB1,
SH3PXD2A, SHC2, SHC3, SHF, SHTN1, SIKE1, SIPA1L1, SIPA1L2, SIRAL2, SIRT5, SKAP1, SLC10A1, SLC12A5, SLC12A6, SLC15A2, SLC16A1, SLC16A5, SLC1A1, SLC22A15, SLC24A5, SLC25A24, SLC25A27, SLC25A29, SLC25A42, SLC25A45,
SLC25A51, SLC25A52, SLC26A11, SLC27A2, SLC27A6, SLC2A10, SLC30A4, SLC33A1, SLC38A4, SLC38A6, SLC39A4, SLC41A2, SLC44A5, SLC45A1, SLC46A3, SLC49A4, SLC8A3, SLC9A7, SLFN11, SLFN13, SLFN5, SLIT1, SMARCA1, SMN1, SMN2,
SMOC1, SNAPC1, SNAPC3, SNCA, SNX1, SNX21, SNX33, SORT1, SOS2, SOX30, SP110, SPAG8, SPATA6L, SPIDR, SPINT1, SPRED1, SPTLC2, SQOR, SRGAP2, SRSF5, SSBP2, SSH2, SSPN, SSTR2, ST6GAL1,
ST6GALNAC3, ST8SIA4, STAMBPL1, STAP2, STARD9, STAT5A, STAT6, STAU2, STC1, STING1, STMN2, STOM, STRC, STRCP1, STRIP1, STRN, STRN3, STX1A, STXBP3, STXBP5, SULF1, SULF2, SULT4A1, SUMF1, SUPT3H,
SUSD1, SUZ12, SYN2, SYNE2, SYNJ2, SYT9, SYTL5, TACC2, TAF13, TAF8, TAF9B, TANK, TBC1D16, TBC1D9, TBX15, TBXAS1, TCAIM, TECPR2, TET2, TFDP2, TGFBR3, TGOLN2, THBS4, THEM5, TIA1,
TIAM2, TIFA, TIPE3, TLCD4, TM4SF20, TMEFF2, TMEM108, TMEM121B, TMEM132A, TMEM150C, TMEM156, TMEM167B, TMEM170B, TMEM171, TMEM185B, TMEM219, TMEM242, TMEM267, TMEM87B, TMOD1, TMTC4, TNF, TNFAIP2, TNFAIP3, TNFRSF10A,
TNFRSF10B, TNFRSF10C, TNFRSF10D, TNFRSF1B, TNFRSF25, TNIK, TNKS2, TOM1L2, TP53BP1, TP53INP1, TP53INP2, TPD52L1, TPGS2, TRABD, TRADD, TRERF1, TRIM16, TRIM16L, TRIM2, TRIM21, TRIM33, TRIM36, TRIM69, TRIM9, TRMT5,
TRNT1, TRO, TRPA1, TRPC1, TRPM6, TSC1, TSPYL5, TTC23, TTC28, TTC33, TTC5, TTC8, TTC9, TTLL11, TTLL5, TTLL7, TUG1, TXNDC16, UBA6, UBE2D3, UBE2J1, UBE2QL1, UBE2R2, UBN2, ULK2,
UNC13B, UQCC2, USO1, USP30, USP44, USP45, VANGL1, VAV3, VEPH1, VEZT, VIPAS39, VNN1, VPS13C, VPS8, VSNL1, VTI1B, VWA5A, WARS2, WDFY3, WDR19, WDR3, WDR47, WDR59, WDR72, WDR73,
WFDC10A, WFDC10B, WFDC3, WIF1, WIPF1, WIPF3, WLS, WNK3, WNT2B, WWTR1, XPNPEP1, YPEL1, YPEL3, YWHAH, YY1, ZBTB22, ZBTB25, ZBTB4, ZBTB5, ZC3H12C, ZC3H14, ZDHHC21, ZFAND5, ZFP57, ZFP82,
ZFP90, ZFYVE1, ZFYVE26, ZFYVE28, ZHX2, ZIC1, ZIC4, ZKSCAN3, ZKSCAN4, ZKSCAN7, ZMAT1, ZMIZ2, ZMYM6, ZNF124, ZNF136, ZNF185, ZNF250, ZNF251, ZNF266, ZNF286A, ZNF286B, ZNF326, ZNF354C, ZNF382, ZNF385B,
ZNF397, ZNF410, ZNF418, ZNF420, ZNF429, ZNF518B, ZNF536, ZNF561, ZNF562, ZNF606, ZNF670, ZNF697, ZNF704, ZNF711, ZNF827, ZNF852, ZNF853, ZNF880, ZRANB1, ZRANB3, ZSCAN18, ZSCAN30, ZSWIM4, ZXDA, ZXDB,
ZXDC, ZYX

Study: PMC6369536
